endochondral bone
Danio rerio, ZFIN single-gene phenotypes, by affected structure or process

Replacement bone that forms within cartilage.

Identifier: ZFA:0001591
Synonyms: endochondral bones
Parent terms: is a anatomical entity; is a chondral bone; is a endochondral element
Child terms with annotated genes: centrum (32); urostyle (2); basibranchial (16); metapterygoid (2); orbitosphenoid (2); radial (6); basihyal bone (8); coracoid (1); hypobranchial bone (2); pterosphenoid (2); retroarticular (9); supraneural (2); anguloarticular (4); basioccipital (2); ceratobranchial bone (71); hemal arch (21); intermuscular bone (3); rib (9); pterotic (1); ceratohyal bone (29); quadrate (17); basipterygium (1); epihyal (1); exoccipital (2); hyomandibula (22); symplectic (17); tripus (4); specialized hemal arch and spine (10); neural arch (27); os suspensorium (1); vertebra (103); neural spine (6); parapophysis (3); hemal spine (2); hypohyal bone (2); parapophysis/rib (1); claustrum bone (2)
Aspect: zebrafish anatomy

Genes whose perturbation gives this phenotype (10):
- acvr2aa (activin A receptor type 2Aa): (aplastic) WT + MO1-acvr2aa ZDB-PUB-050701-3
- acvr2ba (activin A receptor type 2Ba): (aplastic) WT + MO1-acvr2ba ZDB-PUB-050701-3
- b4galt7 (beta-1,4-galactosyltransferase 7): (endochondral ossification decreased process quality) AB + MO2-b4galt7 ZDB-PUB-191223-18
- gnptab (N-acetylglucosamine-1-phosphate transferase subunits alpha and beta): (ossification decreased occurrence) WT + MO1-gnptab ZDB-PUB-150926-4
- gpc4 (glypican 4): (absent) gpc4<hi1688Tg/hi1688Tg>; ir937Tg ZDB-PUB-161203-3
- msmo1 (methylsterol monooxygenase 1): (ossification increased process quality) msmo1<nu7/nu7> ZDB-PUB-200521-6; (ossification increased process quality) msmo1<nu81/+>; msmo1<nu7/+> ZDB-PUB-200521-6
- nkx3-2 (NK3 homeobox 2): (immobile) nkx3-2<el802/el802> ZDB-PUB-210120-15
- wls (Wnt ligand secretion mediator): (absent) wls<c186/c186>; ir937Tg ZDB-PUB-161203-3
- wnt5b (wingless-type MMTV integration site family, member 5b): (absent) wnt5b<hi2735bTg/hi2735bTg>; ir937Tg ZDB-PUB-161203-3
- wnt9a (wingless-type MMTV integration site family, member 9A): (absent) wnt9a<zf754/zf754>; ir937Tg ZDB-PUB-161203-3

Further genes annotated to more specific terms (212):
abcc6a, acvrl1, adamts9, adgrg6, adrb3b, aldh1a2, apa, asb15b, atp2b1a, atp6v1h, axin1, b3galt6, barx1, bil, bmp1a, bmp2a, bmp6, bmp7b, bncs, brpf1, bum, ccdc57, cdh2, cdkl5, chd7,
chn, clcn7, clec11a, cmn, col11a2, col1a1a, col1a1b, col1a2, col27a1a, col2a1a, col8a1a, comp, crtap, csf1ra, csf1rb, ctsk, cyp1b1, cyp26b1, dcaf7, disc1, dlx3b, dlx5a, dml, dstyk, duk,
eda, edar, edn1, efemp1, emx2, enpp1, entpd5a, erc1b, ewsr1a, exosc8, exosc9, ext2, extl3, fap, fgf3, fgf8a, fgfr3, flc, flt4, fosab, foxc1a, foxi1, foxl1, fras1, fsta,
ftt, furina, gba1, gcm2, gdf5, gim, gja1b, gli1, gli2a, gnav1, golgb1, gpr137ba, grem2b, gro, h3-3a, hamp, hdac4, hes4, hes6, hmgcrb, hmx1, hoxb13a, hoxb5a, hoxb6a, hoxc13a,
hoxc6a, ift172, ift80, igfbp5a, ikbkb, imoo, irx7, itga5, itga8, jag1b, kai, kcnk5b, kif6, knz, l1camb, lef1, lev, lgmn, lit, lm1-411, lm1-422, lrif1, lrp5, ltbp1, mafbb,
mapk7, mecom, mef2ca, meox1, mitfa, ndst1a, ngs, nr2f5, nucleolin, nup62l, p3h1, panx3, pax9, pel, pes1, pheta2, piezo1, pitx2, plod2, pold1, polr1c, polr1d, ppp2r3b, prdm16, prdm1a,
prkci, ptch2, pthlhb, ptk7a, pum2, rabl3, rfc2, rfc5, ric1, rix, rmrp, rpz, rspo2, rspo3, scpp5, scxa, sec61a1a, shoc2, shox, slc10a7, slc35b2, slc39a8, slc40a1, smchd1, smoc2,
smok, sox9a, sox9b, sp7, sspo, ssuh2rs1, stat3, tats, tbx6, tfap2a, tgfb3, tmem38b, tnnt2a, tonsl, tp73, traf6, trpm7, trrap, tshba, tshr, ube2ib, unc45a, unc45b, unm_t301394, unm_t30458,
unm_tft17, unm_tft72, uxs1, vav2, vps4b, waslb, wdr82, wib, wnt10a, wnt16, wrn, xpr1b
